Organism: Homo sapiens
Source: Enrichr library GWAS Catalog 2025
Set type: genes mapped to variants associated with a trait
Resource: https://www.ebi.ac.uk/gwas

Genes (11):
PATJ OPHN1 ROBO1 HCRTR2 TMEM132B AR ASB3 DPYSL3 CPEB1 TENT5A TMEM144

Gene set: EXCESSIVE DAYTIME SLEEPINESS
